microRNA: hsa-miR-518c-5p
Species: Homo sapiens
Database: DIANA-TarBase v9

Targets supported by HITS-CLIP (68):
- ACTN4 (actinin alpha 4)
- ANKRD27 (ankyrin repeat domain 27)
- ANXA2 (annexin A2)
- AP1B1 (adaptor related protein complex 1 subunit beta 1)
- APLP2 (amyloid beta precursor like protein 2)
- CCDC47 (coiled-coil domain containing 47)
- CCNT2 (cyclin T2)
- CELSR3 (cadherin EGF LAG seven-pass G-type receptor 3)
- CENPF (centromere protein F)
- CEP85L (centrosomal protein 85L)
- CHD2 (chromodomain helicase DNA binding protein 2)
- CHD9 (chromodomain helicase DNA binding protein 9)
- CNOT1 (CCR4-NOT transcription complex subunit 1)
- DHCR24 (24-dehydrocholesterol reductase)
- DHX34 (DExH-box helicase 34)
- EIF2S1 (eukaryotic translation initiation factor 2 subunit alpha)
- ELP2 (elongator acetyltransferase complex subunit 2)
- EPRS1 (glutamyl-prolyl-tRNA synthetase 1)
- FOXJ3 (forkhead box J3)
- FZD4 (frizzled class receptor 4)
- GNAS (GNAS complex locus)
- GNB4 (G protein subunit beta 4)
- GORASP2 (golgi reassembly stacking protein 2)
- GOSR1 (golgi SNAP receptor complex member 1)
- H3C2 (H3 clustered histone 2)
- HECTD1 (HECT domain E3 ubiquitin protein ligase 1)
- HIF1A (hypoxia inducible factor 1 subunit alpha)
- HNRNPAB (heterogeneous nuclear ribonucleoprotein A/B)
- HNRNPF (heterogeneous nuclear ribonucleoprotein F)
- HYPK (huntingtin interacting protein K)
- ILF2 (interleukin enhancer binding factor 2)
- KDM5B (lysine demethylase 5B)
- KIF13A (kinesin family member 13A)
- KLHL15 (kelch like family member 15)
- LARP4 (La ribonucleoprotein 4)
- LMBR1 (limb development membrane protein 1)
- MAP3K1 (mitogen-activated protein kinase kinase kinase 1)
- MAPK1 (mitogen-activated protein kinase 1)
- MARF1 (meiosis regulator and mRNA stability factor 1)
- MYCBP2 (MYC binding protein 2)
- NDUFS5 (NADH:ubiquinone oxidoreductase subunit S5)
- NRF1 (nuclear respiratory factor 1)
- PABPC1 (poly(A) binding protein cytoplasmic 1)
- PCBP1 (poly(rC) binding protein 1)
- PDCD4 (programmed cell death 4)
- PHLDB2 (pleckstrin homology like domain family B member 2)
- PPP1R9A (protein phosphatase 1 regulatory subunit 9A)
- PPT2 (palmitoyl-protein thioesterase 2)
- PSMC6 (proteasome 26S subunit, ATPase 6)
- RPL27 (ribosomal protein L27)
- RRAGA (Ras related GTP binding A)
- RYK (receptor like tyrosine kinase)
- SBF2 (SET binding factor 2)
- SEC22A (SEC22 homolog A, vesicle trafficking protein)
- SESN3 (sestrin 3)
- SHOC2 (SHOC2 leucine rich repeat scaffold protein)
- SLC38A2 (solute carrier family 38 member 2)
- SLC6A6 (solute carrier family 6 member 6)
- SLF1 (SMC5/6 complex localization factor 1)
- TMEM131 (transmembrane protein 131)
- USP14 (ubiquitin specific peptidase 14)
- USP33 (ubiquitin specific peptidase 33)
- VPS35 (VPS35 retromer complex component)
- WNK1 (WNK lysine deficient protein kinase 1)
- XPR1 (xenotropic and polytropic retrovirus receptor 1)
- XRCC5 (X-ray repair cross complementing 5)
- YES1 (YES proto-oncogene 1, Src family tyrosine kinase)
- YWHAQ (tyrosine 3-monooxygenase/tryptophan 5-monooxygenase activation protein theta)
